melanoma cell line
Homo sapiens, TISSUES (Jensen lab), knowledge channel; confidence from 1 to 5

Identifier: BTO:0000849
Aspect: BrendaTissueOBO

Genes annotated directly: confidence 4, UniProtKB-RC (339):
PPIB, PARP9, HSPB8, VCPIP1, ARL4A, DCD, ST8SIA1, ENPP2, STOX2, ATP1B3, PGS1, TMED1, ESCO1, NAIF1, RFX7, TMTC2, ECHDC1, SCAF4, DCT, GALR1, MTMR12, USP10, RALGAPB, RETREG1, DYM,
MYH11, TNRC6C, USP48, COG1, E9PJC4_HUMAN, SYPL1, ZNF598, SYNGR1, SKIC3, STOM, COQ2, BAGE5, IL24, SLC1A4, SMARCAD1, TMEM64, LRRC40, ZFP90, WDR81, RAB14, MRPL28, TYR, GNB4, TYRP1, CSPG4,
SLC33A1, STK40, ATP6V1G1, GPR137C, ATP1A1, SH3BP1, FASTKD2, CALU, MGAT4B, RPL23A, BAZ2B, NAP1L1, MICALL1, LDB3, ATP6V1B2, ATRIP, TACO1, SPSB1, VPS18, NOMO1, MAN2A2, PAPOLG, CWF19L1, FADS1, ABHD10,
DNAAF5, C19orf12, FTSJ3, GAGE1, EIF2AK4, PDSS2, EXD2, MOCOS, TMEM33, HJURP, RGS5, MMP2, ECH1, MAGEC2, SLC1A5, BBS5, SCIN, WDR48, USPL1, BATF, PIP4P2, SLC24A5, LRRC8E, RAB8B, ABCB5,
RAC1, GNB1, AGPAT3, UGCG, LONP2, CDCA7L, MLANA, PRELID2, SMYD3, FBLN5, LNX2, B4GALT7, IFIH1, ESYT2, CTAG1B, ZNF689, CHMP1B, ZBTB2, CSGALNACT1, TFRC, RAB7A, ZFYVE1, SUPT6H, RBM15, DHFR2,
GPATCH1, TRIM4, ZNF48, HSPA5, HLA-C, ZRANB1, ITGB1, HHAT, P4HB, CBR4, ADAMTS1, LRIF1, CDCA2, MKLN1, ZNF280A, RAB5A, MRPS35, ANXA11, TPP1, GNG12, MPRIP, SLC2A1, CIPC, AMBRA1, UAP1L1,
RPRD1B, EPHA3, HIF1AN, RAB5C, SERPINF1, RAVER2, HUWE1, HSP90AA1, RAB27A, ANXA6, CRLS1, PNN, LYSET, PLEKHA4, ILF3, HSP90AB1, MUM1, PRDX1, ZMYM6, NUDT13, SDCBP, WASL, GNA13, NPLOC4, OR2C3,
NRTN, PMEL, METTL4, PIGQ, FEM1A, RAMAC, YWHAE, EFEMP2, FHOD3, MRPL21, JADE2, GNB2, EXOC4, MCFD2, RC3H2, ERP29, SLC3A2, TRPV2, HSPA8, CPEB1, SLC16A1, SHPK, EHBP1L1, WWC2, LARP6,
CCNL2, RAB2A, SLC43A3, CENPM, CTBP2, A4GALT, GIT1, FERRY3, GANAB, MED8, MRTFA, PDIA3, GPNMB, LAMTOR5, SENP3, TSC22D3, PLEKHF2, RAB35, QSOX2, GPR153, CANX, ANKRD26, PDIA6, VPS37A, DHX33,
SINHCAF, CNP, SLC45A2, HSP90B1, MELTF, SPECC1L, TM9SF1, RAN, RIOX2, THAP4, GPR143, IL9R, HMCN1, RNF20, PLA1A, SND1, CLTC, PPP4R3A, SNAPIN, AHNAK2, MTMR14, AGGF1, DHTKD1, FOXJ2, SPANXC,
UBE2Q2, GGH, RNF213, RAI1, CAPG, PARP8, MUL1, EPS15, ANXA5, INF2, LGALS1, PDIA4, RAB38, HAUS4, YWHAB, ATP6V1C1, MMP14, TEN1, AHCY, NFE2L2, SPG11, PYROXD1, ZNF526, DNAJC5, YTHDF1,
MKRN2, VKORC1L1, CRISPLD2, ATAD1, CCT4, ZCCHC9, FNDC3B, RAB1B, PLAT, FAM89B, FASN, MVP, CTSB, ST7, PREX1, TNC, CORO1C, CTSD, ZNF786, FANCD2, RCC2, GFOD2, MCAM, ATP6V0A1, UBE2O,
BSG, CTAG2, ITGA7, SPIDR, EZR, CIP2A, FAP, RAB5B, SENP2, MRPL11, SLTM, DPP9, ASCC3, PNPT1, LRRFIP1, CLPTM1, PDCD6IP, FXYD3, YWHAZ, RBM12, HNRNPUL2, GBA2, KIF15, BIRC7, NCSTN,
KANSL2, COA4, ARHGAP18, WDR33, CRISPLD1, RPN1, PODXL2, ANXA2, MAP3K3, FAAP100, TMED10, PPP6R3, GDAP1, SAMTOR
